Organism: Drosophila melanogaster
Source: FlyEnrichr library GO Biological Process 2018
Set type: genes annotated to a Gene Ontology biological process

Genes (96):
Adgf-A Adgf-D Akt Arv1 ben boi btl bun cac cad Cad96Ca Caf1-55 Cdk2 Cdk4 CG10336 CG10738 CG17059 CG3277 CG7423 chico conu COX5A Crag crb CSN5
CycA CycB CycB3 CycD CycE CycG CycJ dco DENR Delta dome Egfr eIF4E1 ey HDAC3 hid Hph htl Idgf2 Ilp2 InR Jra Klp61F Krn Lnk
mi Moe mRpL12 Mgtor Myb Myc N Nse1 Nse4 Nup358 Orct2 p53 Pi3K92E pico PIP4K pnt puf Pvf1 Rab11 Raf RagA-B raptor Ras85D RecQ4 Rheb
rl S6k Sec61alpha Skp2 sl SNF4Agamma spi Sps1 srl Stat92E stg Tango9 Tcs5 Tie mTor Torsin upd3 vito vn Wdr24 wg

Set: positive regulation of cellular process (GO:0048522)
